normal nucleus:cytoplasm ratio
Schizosaccharomyces pombe, PomBase single-locus phenotype annotations

A cell phenotype observed in the vegetative growth phase of the life cycle in which the ratio of the nuclear volume to the total cell volume is in the same range as wild type (approximately 0.076-0.089).

Identifier: FYPO:0001221
Synonyms: normal nuclear:cytoplasmic ratio; normal nuclear:cytoplasmic volume ratio; normal nucleus:cell volume ratio; normal nucleus:cytoplasm ratio during vegetative growth; normal nucleus:cytoplasm volume ratio
Parent terms: is a normal vegetative phenotype; is a vegetative cell phenotype

Genes whose perturbation gives this phenotype (20):
- shk1 (PAK-like kinase Shk1): orb2-34 (unknown, Not assayed or wild type, microscopy) PMID:17998401
- cut14 (condensin complex SMC subunit Smc2): cut14+ (wild_type, Knockdown, microscopy) PMID:33153481
- upf3 (protein upf3): upf3delta (deletion, microscopy) PMID:28545058
- ima1 (inner nuclear membrane protein Ima1): ima1delta (deletion, microscopy) PMID:31015410
- cut6 (acetyl-CoA/biotin carboxylase): cut6-621 (unknown, Not assayed or wild type, microscopy) PMID:28545058
- rae1 (nucleoporin Rae1): rae1-167 (unknown, Not assayed or wild type, microscopy) PMID:28545058; rae1-167 (unknown, Not assayed or wild type, microscopy) PMID:31015410
- man1 (LEM domain-containing protein Man1): man1delta (deletion, microscopy) PMID:31015410
- orb6 (serine/threonine protein kinase Orb6): orb6-25 (unknown, Not assayed or wild type, microscopy) PMID:17998401
- cdc25 (protein tyrosine phosphatase Cdc25): cdc25-22 (amino_acid_mutation, Not assayed or wild type, microscopy) PMID:28545058; cdc25-22 (amino_acid_mutation, Not assayed or wild type, microscopy) PMID:17998401
- kms1 (protein Kms1): kms1delta (deletion, microscopy) PMID:31015410
- sad1 (protein Sad1): sad1.1 (amino_acid_mutation, Not assayed or wild type, microscopy) PMID:31015410
- cdc13 (G2/M B-type cyclin Cdc13): cdc13+ (wild_type, Knockdown, microscopy) PMID:17998401
- lnp1 (protein lunapark): lnp1delta (deletion, microscopy) PMID:31015410
- pvg5 (Golgi 4,6-pyruvylated galactose (PvGal) residue biosynthesis protein Pvg5): pvg5delta (deletion, microscopy) PMID:28545058
- wee1 (protein kinase Wee1): wee1-50 (amino_acid_mutation, Not assayed or wild type, microscopy) PMID:17998401
- exo70 (exocyst complex subunit Exo70): exo70delta (deletion, microscopy) PMID:28545058
- cdc10 (DNA-binding transcription factor, MBF transcription factor complex subunit Cdc10): cdc10-V50 (amino_acid_mutation, Not assayed or wild type, microscopy) PMID:17998401
- lem2 (LEM domain nuclear inner membrane protein Heh1/Lem2): lem2+ (wild_type, Overexpression, microscopy) PMID:31015410; lem2delta (deletion, microscopy) PMID:31015410
- ypa2 (serine/threonine-protein phosphatase 2A activator 2): ypa2delta (deletion, microscopy) PMID:28545058
- dcd1 (deoxycytidylate deaminase): dcd1delta (deletion, microscopy) PMID:28545058
